glycogen catabolic process (GO:0005980)
Homo sapiens, miEAA, GO Annotations indirect mature

microRNAs (27):
- hsa-let-7b-5p
- hsa-miR-1-3p
- hsa-miR-10a-5p
- hsa-miR-127-5p
- hsa-miR-155-5p
- hsa-miR-16-5p
- hsa-miR-191-5p
- hsa-miR-192-5p
- hsa-miR-20a-5p
- hsa-miR-215-5p
- hsa-miR-26b-5p
- hsa-miR-3157-5p
- hsa-miR-32-5p
- hsa-miR-335-5p
- hsa-miR-34a-5p
- hsa-miR-374a-5p
- hsa-miR-378a-5p
- hsa-miR-3922-5p
- hsa-miR-455-3p
- hsa-miR-4691-3p
- hsa-miR-4793-5p
- hsa-miR-484
- hsa-miR-5196-3p
- hsa-miR-744-5p
- hsa-miR-92a-3p
- hsa-miR-92b-3p
- hsa-miR-93-5p
